# malonyl-CoA biosynthetic process

Organism: Danio rerio
Source: Gene Ontology annotations
Aspect: biological process
Evidence codes: IEA electronic annotation

The chemical reactions and pathways resulting in the formation of malonyl-CoA, the S-malonyl derivative of coenzyme A.

Genes annotated directly (2):
- acaca (acetyl-CoA carboxylase alpha): involved in, IEA
- acacb (acetyl-CoA carboxylase beta): involved in, IEA

Identifier: GO:2001295
Synonyms: malonyl-CoA anabolism; malonyl-CoA biosynthesis; malonyl-CoA formation; malonyl-CoA synthesis
Parent terms: is a acyl-CoA biosynthetic process; is a malonyl-CoA metabolic process
